Organism: Mus musculus (genes given as human orthologs)
Source: Harmonizome dataset MPO Gene-Phenotype Associations
Set type: phenotype
Association: gene-phenotype associations from phenotyping studies of knockout mice
Measurement: association by various assays depending on phenotype

Genes (1334):
RAD51, MESP1, NCKAP1, BRK1, IPMK, MAP2K5, EBP, TRAF4, COL27A1, SHB, PIK3CA, KIF7, EP300, BLM, ATAD3A, RB1, MTCH2, PAX9, SMAD1, DNAJC24, TBX1, BMP5, ARF4, NFATC3, CHAF1A,
WDR48, PRDM1, TPM1, IFT25, ALAS2, ANGPT1, DAP3, PTPN9, MIS18A, RPS7, FHOD3, GLRX3, DLD, CRKL, ALX3, SMYD1, IHH, TNRC6A, NLE1, AKAP13, MACF1, TACC3, NR5A2, ATP2C1, TLN1,
LBX1, WNT9B, FGF3, GATA4, DNMT1, SLC8A1, BARD1, HDAC8, ZNF830, SHC1, NASP, PCSK6, PRLR, APOB, EPO, MAP2K1, MARCKS, ANKRD17, EGR2, CCDC160, COPS8, DZIP1, ADNP, RERE, CORO1C,
DCTN1, HOXA1, KDM6A, KIF22, KDM8, FSTL1, ARHGAP1, MYBBP1A, BRCA1, FBL, COX17, WNT5A, TRIP12, GADD45GIP1, RET, CHD7, DAND5, TRA2B, VPS41, RAPGEF2, CDC7, REST, COX7B, SMAD2, NKX3-2,
NCAPG2, ROR2, NUP98, BMP2, LAMA1, TRPM6, G6PD, PHLDA2, PAX3, TTN, CEP41, PTPN23, LATS2, ZDHHC15, HSP90B1, HINFP, ABI1, LAMB1, FKTN, HIF1A, BICC1, DISP1, ZBTB17, BCOR, RPTOR,
TFAP2A, EFNB1, TEK, OTUD5, KMT2B, MED12, THOC1, BBS4, JAG2, FBXO5, KIF5B, HMGCL, TMEM107, YBX1, SPTAN1, XRCC2, MDGA2, HOXA3, HEPH, ERVFRD-1, TTYH1, SETD1A, BMP8B, PTK7, ZNF274,
TFAP2C, SSR3, POLB, AMOT, MRTFB, PSAT1, WDR36, CRIPTO, TERF1, RAPGEF1, FGFR2, NCOA6, IFNG, IL2RG, TXN2, SF3B2, STAT3, THAP11, RBM19, IFNGR1, IGF2, CUX2, RFX3, SUPV3L1, PKD1,
TENM4, MARK2, AMHR2, NCOA3, GTF2I, KITLG, MPI, SOWAHB, RPL24, LEMD3, WDR83, MYB, POFUT2, VCL, SIRT1, ALG13, UHRF1, LZTS2, GTF2IRD1, CELF1, FZR1, SLC39A1, GINS4, CFC1, CDK7,
UPF1, UBR2, LIFR, RC3H1, PTF1A, RNASEH1, UCHL5, BRWD3, PIP5K1C, HOXA2, VEZT, LPAR4, MTHFD1, STIL, TGFBR1, PIK3CB, EDN3, TAL1, CECR2, CUL3, ADM, FUZ, RSPO3, PEX2, HOXB13,
ESR1, KAT6A, RHBDF1, SURF1, NR2F2, HNF1B, PDGFRB, MECOM, ITPK1, VANGL2, CERT1, HOXB2, MAP3K4, ARL13B, TOPBP1, PRKAR1A, DNMT3B, HK2, VPS26A, WNT6, WASHC1, KIF3B, SERPINB5, HTT, FOXO1,
ACVR1B, PDCD2, ARFRP1, RNF2, TBXT, CXADR, HHEX, MRE11, CC2D2A, WNK1, NPHP3, POFUT1, UTF1, NRG1, LMO2, FGFR1, SFN, MET, RTTN, RAD9A, MDM4, FBXW8, POLG, STK11, MKS1,
IGF2R, EFNB2, MDM2, CR1L, HAS2, PTH1R, AATF, USP7, RBM3, ATRX, MYOCD, PKD1L1, TAF7, FOXJ1, EXT1, FANCL, ALG5, PAK4, RECQL4, KIT, TBX18, SEMA3E, FBN1, NACA, ILK,
DYNC2H1, TBX15, INTU, MAP3K3, MGAT1, BRD1, SKI, PGAP1, SCX, CYFIP1, HESX1, PLCG1, H2AZ1, MED24, MED1, IL5, SALL2, RACGAP1, HOXD13, BTAF1, SRF, PIK3C3, STX1A, POLR1B, CHD8,
REV3L, SUZ12, E2F4, HIPK1, KDM5C, DVL2, NES, CHRD, LLGL2, TCOF1, EGFR, DLL4, LIAS, TGS1, EEF2, ADGRA2, NUSAP1, UGDH, BMPR1A, INTS1, CCNF, MTERF3, VAV1, MBTPS1, NAT1,
CDC20, TXN, ITGA5, USP8, AR, GAB1, LEP, CHEK1, RPS6KB1, ZMIZ1, ZNF24, MYBL2, RRN3, CIAPIN1, HDAC3, CDC25A, LDB1, KLF1, NBEA, RUNX1, KCNQ1OT1, PTP4A2, MECP2, CDK8, LMNB1,
ELF5, ZFP36L1, PADI6, TBP, C1GALT1C1, SLC39A2, PALLD, RASA3, ERG, TAF8, CITED1, RIPPLY2, TWSG1, FURIN, CDCA8, FGF10, BCAR1, CDX2, CIRSR, PPARD, SRD5A3, ZEB1, BMP7, EVX1, HGS,
B4GALT5, DMRT2, ZPR1, GPX4, MESP2, ASIP, SP2, TLX2, TRPM7, HECTD1, DACT1, STRAP, RBX1, RDH10, HORMAD1, KIF16B, GRIP1, PEPD, AMBRA1, SEMA3C, MYF5, ALX1, HOXB1, NBN, LIG3,
EPAS1, FKBP1A, DSP, HHIP, ADAM17, WLS, KIF11, ACACA, MAD2L1, RBBP8, KRT8, ALDH1A3, GNB1, FOLR1, ARID3A, LAMTOR1, RGMA, ERBB3, TWIST1, COPS5, PTPMT1, FDFT1, NOC3L, GJB2, HSBP1,
BIRC6, GRHL3, HCST, CTTN, XAB2, CSNK2B, PDPK1, ARID3B, ATR, RASA1, RNF7, SESTD1, PPARG, MARCKSL1, WNT3, CCDC134, BICRAL, EPB41L5, TTBK2, RAF1, HIPK2, FBXW7, NODAL, ZNRF3, PIKFYVE,
CENPE, RCOR1, JUP, PHACTR4, ITGB8, RNF111, PPM1B, TSG101, RHEB, DKK1, SDC4, SSBP3, TFEB, YWHAQ, ZFR, PRPF19, TCTN1, LIMS1, PRICKLE1, WTAP, FOXB1, NDUFA13, APAF1, RFX4, CDX4,
CDK1, TSC1, FREM2, CYP26A1, MRPL41, CUL1, PICALM, KIFAP3, LHX1, APC, SMOC1, SLC40A1, CDK11A, CDH1, CNOT9, TDG, ITGB3, ZFAT, UGCG, CTDNEP1, VPS53, CSE1L, HSP90AB1, ECT2, SS18,
PAX1, WNT7B, TMEM67, FNTB, EN1, GDF1, DNM1L, LAMTOR2, ERCC1, ATP7A, RICTOR, ANKRD11, ITGB1, BUB1B, HGF, ESRRB, MCM4, POU5F1, WNT7A, CCN1, APH1A, UBR4, SBDS, UBP1, AURKA,
CIMAP3, FERD3L, TBX2, ECSIT, FLCN, POLG2, FKBP8, PXN, KMT2A, ACVR1, TBX4, MED31, HES7, LEFTY2, TBC1D32, CBS, PHGDH, PEX5, DNAH11, DAD1, JARID2, RAD51C, QKI, LTBP1, CASP8,
ERN1, HNRNPU, PMM2, PRMT5, TASP1, ATP6V0C, CHUK, HS3ST1, MAD2L2, MYL1, ETV2, MEG3, CSF2, NR6A1, ARHGAP35, DEAF1, CCNA2, GLI3, OVOL2, SMARCC2, HEMK2, GATA1, TFDP1, BCL10, CUBN,
GAS1, SPINT2, TBX3, CAPN2, SRSF3, FLI1, DRAP1, HNF4A, OOEP, ATG16L1, TULP3, SETD1B, RAD17, MTTP, DUSP9, PRMT1, CTNNB1, PNPLA6, DYNC2LI1, SMAD4, GATA6, RXRA, EPHA2, NOG, C1QBP,
WASL, OFD1, MLST8, F2, PRUNE1, F5, GRK2, DLX3, COL4A1, HSF1, ELP1, SCARB1, TYR, KRAS, PLXND1, AMD1, DIDO1, NANOG, HUS1, FADD, RAMP2, EXT2, HIRA, SP3, IL11RA,
HIC1, AIFM1, PATZ1, FBLN1, RASIP1, GDF3, EIF4G2, INCENP, GINS1, PDGFB, ICMT, SUCLA2, KLF6, KIAA0586, JAK2, PLK1, KAT14, PLAG1, SSRP1, FOXI3, IGF2BP1, SERPINC1, DLX6, SCUBE1, EMX2,
PPP4C, NR5A1, EZR, UBE2I, TPX2, LIN28A, HSPG2, ALAS1, GJC1, HHAT, TOP2B, SCN5A, RAE1, VEGFA, CSNK2A1, PLAGL1, FEN1, RBPJ, EMG1, MYH9, NRARP, UBC, DPH3, CHMP5, HADHA,
SMO, ECE1, FANCA, LRPPRC, TEAD4, PTGS2, FOXG1, GPI, FLII, SKIL, LAMC1, SMARCA5, UBR5, TSIX, NUP214, ITGB7, TAF10, TLE3, CCDC40, VHL, PINX1, PIR, EPOR, ISL1, UBA3,
FOXF1, FGF8, RAB23, CHORDC1, IFT172, DPPA3, HELLS, RAC1, IFT140, PNN, ADAM10, METAP2, PCYT1A, OSR1, DDX20, OTX2, INHBA, NRK, ARAP3, STIP1, BPTF, OTULIN, PIGA, PAX2, CHRNG,
DLX5, PSMD4, MEF2C, DNMT3L, WASF2, WDR35, C3, SMAD7, GREM1, ITGA2B, SLC39A4, SLC2A3, GAD1, G3BP1, GLI2, POT1, LMX1B, DHX9, PDCD10, ASCL2, MYL7, GPR161, GFRA1, LUZP1, PITX1,
EDN1, HSPD1, TRIM28, NUP133, DPAGT1, PROS1, SERPINH1, WT1, TCTN2, TPT1, PON3, GNA13, FOXC2, BAP1, CDC73, MFN2, PIGN, AXIN2, MEN1, FBXL5, ACVR2B, MAP4K4, TP73, PLPP3, PNO1,
ERBB2, RINT1, TFAM, AHCTF1, INPP5E, PLXNB2, NOTCH1, NPM1, SMARCB1, NUMB, CDC45, IFT122, NPM2, RBM12, RAB7A, PPP2CA, KDM2B, MEST, FLT1, DIAPH3, GCLC, MTHFD2, VCAN, PTK2, DMBT1,
GHR, TBX20, ATE1, EPHB4, ZFX, RSPO2, YAP1, EHMT2, F2R, PORCN, ARNT, SRC, SMCHD1, LRP4, SOX9, ZEB2, TTC21B, MAPK1, ADAR, PRKCI, IFT27, SYF2, COL1A1, CTNNA1, APEX1,
FAT4, PBRM1, SLC19A1, RYBP, MAP3K7, KCNH2, PARD3, MSGN1, PARVA, KMT5A, RIF1, ENPP2, BMPR2, ACVR2A, GCM2, CYP26B1, CNOT3, HAND1, RPS6KA6, AMN, GJB5, NCOR1, PTEN, TET1, PRRX1,
HSD17B7, NFE2L1, AMBP, LASP1, DICER1, PARG, CACNA1C, XRCC1, CBFB, ITGA4, AMT, TMOD1, CREBBP, CSK, MTOR, MTERF4, TADA3, FAM20B, USP22, SLC34A2, IL10, MYCN, B9D1, DCLRE1B, TGIF1,
MNAT1, WNT1, CFLAR, NKX2-5, FOXN1, NRP1, XIST, CITED2, TYROBP, SPTBN1, IL15, KLF8, BAZ1B, TBX6, MTHFD1L, MSX2, STXBP3, IFT38, SLC25A19, ZNF148, NFATC1, PKD2, FXN, YY1, MIXL1,
APLNR, SNAP23, DCHS1, CENPU, ATF2, TMEM231, DAB2, CXXC1, PSEN1, RPGRIP1L, TMED2, ACTB, ALKBH1, SOCS3, ALPG, SETD2, FERMT2, CUL4B, LIN9, MAPK14, KMT5B, SUFU, CNBP, XBP1, SULF2,
GLDC, ANGPTL6, SMN1, NSDHL, PES1, HAND2, PITX2, DERL1, JAG1, SOX2, ERF, IL6ST, ROCK2, CENPC, CRB2, ELOA, CDH5, PTPN11, F3, VCAM1, FRS2, LAMA5, ZIC2, WDR19, POLD1,
IFT57, MYF6, PTCH1, DNAJB6, P4HA1, RANGAP1, COL2A1, SENP2, FKBP4, GFI1B, AFF4, GMNN, TGFB1, RAX, SMARCC1, RAD51D, MB, PRMT3, ELAVL1, ENG, DPH1, AXIN1, AKT1, EDNRA, TSC2,
EYA1, TUBG1, ZFP36L2, EXOC4, DLGAP5, RLIM, TCF15, FOXP4, NF2, SHROOM3, RBBP7, TNNT2, TJP2, PBX1, LMX1A, PDHA1, RBBP6, SMAD5, SLC30A1, SLC32A1, DDX11, COPS2, RAD50, BRAF, ESPL1,
RAD54L2, PTPRJ, TGFB2, LPAR3, COPS3, SCO2, KAT8, LIG1, MSX1, GDF11, LFNG, PDGFC, POGLUT1, NCOA1, EFNA5, TWNK, MYL2, SMG1, KAT7, CYCS, TTPA, CDKN1C, GRHL2, WDPCP, CDH2,
PGF, HOPX, APLP2, KRIT1, BRD2, SDHD, PPRC1, PGR, SCRIB, SALL4, FGG, THBD, PDIA3, RPL38, ETV6, GNL3, ALX4, KAT2A, MIB1, MLLT3, PTPN12, MTFMT, AGO2, SOX7, CDX1,
ALDH1A2, RECK, TCEA1, SNAP25, TIAL1, GRB10, PPP3R1, RYR2, HSD17B12, ROBO3, GNPNAT1, GPC3, NCSTN, MYC, CTNNBIP1, LARP7, MNT, WNT3A, GCM1, ARC, FN1, KLF5, ZFPM1, FOXA2, COL5A1,
RAD9B, ZIC3, RGS14, E4F1, PPP1R8, TCF7L1, SLC7A7, PISD, PTPRB, EPCAM, DLC1, PEG10, FLT4, HMX3, NCDN, BMPER, PSMC3, TRIM71, FGFRL1, INVS, KDM1A, SENP1, TFB1M, SAV1, NPRL3,
MGRN1, GATAD2A, POU2F1, PLA2G3, TCF7L2, SLC31A1, CDON, LLGL1, FGF16, LIF, LGR4, VEZF1, SOX10, HNRNPC, SHH, HDAC1, HSD17B2, TRIM33, FOS, TERC, FZD3, TMEM100, PKNOX1, UBE2L3, ARPC3,
DYRK1A, POMT1, SRRT, PROCR, GATA2, STEEP1, CFL1, LRP2, MCM10, KDR, SEC24B, TRRAP, ESX1, FOXC1, TFRC, ACTR3, CASP9, CUL7, PDGFRA, GATA3, NOTCH2, ATP11A, PALB2, MAPK7, SLC2A1,
BRD4, HTR2B, HUWE1, C2CD3, FOXH1, BECN1, HS6ST1, ADAMTS20, PAX6, GBX2, HLA-DOA, BRCA2, ESCO2, TXNRD1, F9, POMT2, NONO, SSB, NUP50, SOX17, PAXIP1, CELSR1, CTBP2, TEAD1, MCL1,
SIX1, SIX3, SLC20A1, BUB3, BMP4, AURKB, SETDB1, GJB3, PRDM6, MESD, UNC5B, PPP1CC, TSHZ2, TFPI, SP8, COMMD1, PAX8, FOSL1, CCM2, RAD23B, ITGAV, CHM, SOS1, FLRT3, DLK1,
DOT1L, DLG1, CTCF, RTL1, PHOX2B, POR, NF1, SATB2, MFN1, PSMG1, BMP1, FZD5, TBX5, ABCA1, TP53BP2, EHMT1, NOTO, ARID1A, TGFBR2, PAM, EGLN1, NELFB, DLL1, PLAC1, CDC42,
RIPPLY3, MCM9, NR4A3, CENPA, GRB2, RBMS1, ATMIN, PLCB3, SP1, H19, KIAA1217, BIRC5, KIF3A, SPINT1, SNX13, LRP6, EP400, SECISBP2, DLL3, ZIC5, RBL2, DLG3, MDFI, ENO1, CHTOP,
HDAC7, AFDN, ACVRL1, AMER1, NDEL1, EZH2, TARDBP, NOA1, FOXD3, VPS54, CALCRL, S1PR1, AIP, ETS2, COQ7, KLF2, IFT88, LMO4, ODC1, JUN, MBD4, PAK2, RTEL1, HOXA13, EOMES,
RPL29, RNASEH2B, HSPA5, PELO, CAPNS1, TRAIP, LRP1, COMT, TOP3A, MAFB, S100A8, SNAI1, SLC25A26, PLK4, TP63, NSD1, WNT2, MEGF8, WNT4, PSMC4, IFT54, GLMN, DAXX, USP9X, PLOD3,
HES1, PLK2, DAG1, OPA1, CALR, MED23, EIF3M, H3-3A, MAX

Set: embryogenesis phenotype
Link: http://www.informatics.jax.org/searches/Phat.cgi?id=MP:0005380
